Gene list: neuromast hair cell differentiation (GO:0048886)
Species: Danio rerio
Database: FishEnrichr library GO Biological Process GeneRIF
Set type: genes linked to the term through PubMed papers that mention both

Genes (11):
esr2a, hdac1, atoh1a, smad5, neurod1, dre-mir-183, prnpa, tgfb1a, kdm1a, neurog1, kremen1
